# HOXD1 (homeobox D1)

Organism: Homo sapiens
Source: ChEA3 tissue library, breast
Content: genes co-expressed with the factor in samples of this tissue

Co-expressed genes (299):
ANKRD1 AC009237.17 AC009238.7 IGFBPL1 HMGA1 CTNNAL1 E2F7 NCEH1 HMSD AC009237.16 CLIC1 SMIM13 HSD17B11 CDCA7L BYSL TOMM34 SYDE1 COL13A1 RP1-186E20.1 PPIL1 TYMS SPANXB1 ALG1L5P PPP2R5D MTCH1
SNAPC1 PGBD1 GPAT3 SRPK1 MAPK8 AC009238.8 ACSL5 MAPK14 PSMD2 NCAPG C9orf40 ENTR1P1 FOXA2 CCN1 LRRC20 AKR1B1P1 RP11-396M11.1 FOSL1 NGF FANCE TUBB CCRL2 KCTD14 RPL7L1 CORO1C
ADORA2B TRAM2 EPDR1 ARHGEF18 AXL CLDND1 CPOX CRY1 NOG ZFAND3 MUSK KIFC3 KRTAP2-3 LAYN PLAC8 KIF2C STAMBPL1 TCF19 CENPQ RP11-529A4.4 KIFC1 DNMBP KISS1 SPRY2 ERRFI1
HMGB3P32 EIF6 GPN3 RGMB MGAT2 SLC43A3 PALM2AKAP2 POGLUT3 ETV1 C4orf46 TBCC PFN1 CEP55 PCGF6 GMNN RNF8 ANKRD13C SNRPC SLC36A4 MSN BCAT1 MRPS10 BUB1 ACO1 CCDC82
SH2B3 LONRF3 FLNC ZNF697 CSGALNACT2 RAB34 CDC20 EXT1 SMURF2 ADAM8 AURKB SLC25A3 TAF5 ARHGAP42 RP11-793I11.1 PRDX3 IKBIP REP15 ETV5 OR5K2 NFKBIE BAG2 BABAM1 CCNA2 FZD2
F2RL1 ETS1 LDHA CCNJL AATF FOXQ1 MED20 ZNF804A RAB28 NAP1L1 GCNT2 KLHL4 CHST11 LDHB IL11 RGS7 DDAH1 CNN3 POC1A PAQR3 CDCA8 BCL2L1 HYLS1 SMARCA1 PGAM1
MAD2L1 ERCC6L SRGAP2D CENPU PHF19 CD55 SMC3 RP11-564P9.1 MAPRE1 CLGN DLGAP5 SSR3 NUDCD1 S100A5 MAGOH ANXA5 ADGRF5 ASF1B PPP1R18 BIRC2 NAGS LRR1 USP1 CDC25A HASPIN
AP1S2 IGFBP4 WDR46 HJURP BUB3 CDC42EP3 EVI2A CALM2 NFE2L3 CTD-2666L21.1 CLCN4 CIP2A PCNX4 APBB1IP UBTD2 TRBV30 HPCAL1 CDCA5 PSMC3IP CFL2 SOAT1 MCMBP TMEM156 TMEM92 S100A6
GPAT2 EID2 AC108463.2 PMAIP1 HOXD4 HNRNPM RP1-89D4.1 LIMCH1 CDC42EP2 ZNF22 VIM BUD13 RAB8B PLK4 DIAPH3 RRM1 RP11-403F21.4 CT83 ZNF699 GAR1 BRPF3 KLHDC3 CDC7 HSP90AB1 GLO1
EBNA1BP2 KHSRP DNAJC9 CD320 ETV4 POLE2 CPNE1 SNRNP40 FTL KCTD20 DEK FEN1 CCDC50 HDAC9 PGM5P4 UBE2C SAP30 MAP7D3 WDR35 SSRP1 RP11-322E11.6 MAMLD1 NCAPH CCDC86 FRMD6
CUTA SERTAD2 UTP3 MARCHF4 PLS3 TMEM263 GSTO1 ARMCX1 PSMD13 AASDHPPT BNIP3 PRMT5 SLBP CKAP2L RBPJ ZW10 EXOSC9 SLCO1B3 LPAR1 PFDN1 RP11-402G3.3 BLMH EIF4A1 NSD2 TWSG1
NT5E ARHGEF28 MICAL2 ENO1 CDC37P1 TEX30 SPRY4 CD99L2 MRPL42P2 CKS1B RRP36 LMNB2 ZC3H12C PTPRJ PDHB TTC38 DNMT1 RRM2 FAM107B RP11-211N8.3 RP11-454P7.1 TOR4A NUAK1 HYI
